# positive regulation of cytokine production (GO:0001819)

Organism: Mus musculus
Source: miEAA, GO Annotations mature

microRNAs (1):
mmu-miR-29b-1-5p
